# HEPARIN

Organism: Homo sapiens
Source: DGIdb

Targets (31):
- APOB (apolipoprotein B): NCI
- CCL21 (C-C motif chemokine ligand 21): NCI
- CSNK1A1 (casein kinase 1 alpha 1): NCI
- CSNK2A1 (casein kinase 2 alpha 1): NCI
- F10 (coagulation factor X): TEND, TdgClinicalTrial
- F2 (coagulation factor II, thrombin): TEND, TdgClinicalTrial
- FCGR3A (Fc gamma receptor IIIa): NCI
- FCGR3B (Fc gamma receptor IIIb): NCI
- FGF4 (fibroblast growth factor 4): NCI
- HGF (hepatocyte growth factor): NCI
- HLA-DRB3 (major histocompatibility complex, class II, DR beta 3): PharmGKB
- HPSE (heparanase): TdgClinicalTrial
- HSPA4 (heat shock protein family A (Hsp70) member 4): NCI
- IL1RN (interleukin 1 receptor antagonist): PharmGKB
- LIPC (lipase C, hepatic type): NCI
- NR5A1 (nuclear receptor subfamily 5 group A member 1): NCI
- PIK3CG (phosphatidylinositol-4,5-bisphosphate 3-kinase catalytic subunit gamma): NCI
- PLA2G2A (phospholipase A2 group IIA): NCI
- SDC1 (syndecan 1): NCI
- SERPINA5 (serpin family A member 5): NCI
- SERPINC1 (serpin family C member 1): activator; ChEMBL, GuideToPharmacology, TEND, TdgClinicalTrial
- SFTPA1 (surfactant protein A1): NCI
- SLC2A4 (solute carrier family 2 member 4): NCI
- SLPI (secretory leukocyte peptidase inhibitor): NCI
- SRGN (serglycin): NCI
- TFPI (tissue factor pathway inhibitor): NCI
- TFPI2 (tissue factor pathway inhibitor 2): NCI
- TGM2 (transglutaminase 2): NCI
- TPSB2 (tryptase beta 2): NCI
- UCP2 (uncoupling protein 2): NCI
- VWF (von Willebrand factor): NCI
